Curated Gene Ontology annotations of one organism
Evidence codes: IDA direct assay

acyltransferase activity, transferring groups other than amino-acyl groups (molecular function, GO:0016747)
- Q58VP7 (5,7-dihydroxy-2-methylchromone synthase): enables, IDA PMID:15686354
- PKS5 (Octaketide synthase 3): enables, IDA PMID:19348024
- Q3L7F5 (Octaketide synthase 1): enables, IDA PMID:16144421
- PKS3 (Aloesone synthase): enables, IDA PMID:19348024
- PKS4 (Octaketide synthase 2): enables, IDA PMID:19348024

protein homodimerization activity (molecular function, GO:0042803)
- Q58VP7: enables, IDA PMID:15686354
- Q3L7F5: enables, IDA PMID:16144421

flavonoid biosynthetic process (biological process, GO:0009813)
- Q58VP7: involved in, IDA PMID:15686354
- PKS5: involved in, IDA PMID:19348024
- Q3L7F5: involved in, IDA PMID:16144421
- PKS3: involved in, IDA PMID:19348024
- PKS4: involved in, IDA PMID:19348024

Organism: Aloe arborescens
